GO term: organophosphate metabolic process
Species: Arabidopsis thaliana
Database: Gene Ontology annotations
Description: The chemical reactions and pathways involving organophosphates, any phosphate-containing organic compound.
Identifier: GO:0019637
Synonyms: organophosphate metabolism
Parent terms: is a phosphorus metabolic process
Child terms with annotated genes: fructose 6-phosphate metabolic process (10); fructose 2,6-bisphosphate metabolic process (1); phospholipid metabolic process (245); nucleoside phosphate metabolic process (384); glyceraldehyde-3-phosphate metabolic process (18); ribose phosphate metabolic process (182); fructose 1,6-bisphosphate metabolic process (10); beta-D-galactose catabolic process via UDP-galactose, Leloir pathway (4); thiamine diphosphate metabolic process (7); pyridoxal 5'-phosphate metabolic process (9); molybdopterin cofactor metabolic process (8); inositol phosphate metabolic process (29); organophosphate catabolic process (110); glucose 6-phosphate metabolic process (35); alditol phosphate metabolic process (7); organophosphate biosynthetic process (427); lipid X metabolic process (10)
Aspect: biological process
Further genes annotated only to more specific terms: 670
Evidence codes: IEA electronic annotation

Genes annotated directly (1):
- HXK1 (hexokinase 1): involved in, IEA
